Gene set: Positive Regulation of Reactive Oxygen Species Biosynthetic Process (GO:1903428)
Species: Homo sapiens
Database: Enrichr library GO Biological Process 2026
Set type: genes annotated to a Gene Ontology biological process
Resource: http://www.geneontology.org/

Genes (13):
CD36, RAB27A, ZNF205, DUOXA1, DUOXA2, CYBA, GRIN1, PLCG2, ADGRB1, TLR4, SLC5A3, TLR6, FAS
